# Dementia

Organism: Homo sapiens
Source: Enrichr library Jensen DISEASES
Set type: genes associated with a disease
Resource: http://diseases.jensenlab.org/

Genes (119):
GFAP, TRPM7, DVL1, ADAMTS2, PICALM, EP300, GRN, YWHAQ, S100B, NOTCH4, TARDBP, SLC6A4, HTR7, LRRK2, KIAA1217, CST3, BIN1, CHAT, IL6, MDS2, NOTCH3, HTR2A, SNCG, NPS, ATP2B3,
SERPINI1, MTHFR, GBE1, SYP, PAEP, MAPT, ADAM10, SLC18A3, CHMP2B, IDE, SNCA, TMEM106B, CDR2, HTR1A, CRP, NGF, SNCAIP, CDK5, FUS, CBS, HTR6, COLQ, ALB, PANK2, CASP3,
HTR1F, NHS, ITM2B, PSEN1, TNF, RBFOX3, IGF1, CD4, ACE, PHF1, TTR, ERVW-1, HTRA1, CARTPT, CCL2, IL1B, NRGN, CCR5, MAOB, WDR45, CA4, ITIH4, INS, NPC1, UBQLN2,
CXCR4, TXNDC9, BDNF, ABCA7, SERPINA3, MAOA, GSK3B, GOLPH3, APOE, DHDDS, MAP2, GRIN2B, CUX1, CREB1, SLC6A3, PSEN2, GBA1, SST, CLU, HTT, DLG4, SNCB, SULT2A1, SMUG1, MIXL1,
CSTB, VSNL1, CYP2D6, PRNP, ATP13A2, BACE1, COMT, TBP, CHRNA4, ACHE, SORL1, TREM2, ENO2, TYROBP, C9orf72, VCP, BCHE, APP, PRKN
